# regulation of arginine biosynthetic process

Organism: Candida albicans SC5314
Source: Gene Ontology annotations
Aspect: biological process
Evidence codes: IMP mutant phenotype

Any process that modulates the frequency, rate or extent of arginine biosynthetic process.

Genes annotated directly (1):
- STP2 (Stp2p): acts upstream of or within, IMP PMID:41060011

Identifier: GO:1900079
Synonyms: regulation of arginine anabolism; regulation of arginine biosynthesis; regulation of arginine formation; regulation of arginine synthesis
Parent terms: is a regulation of small molecule metabolic process; is a regulation of amino acid biosynthetic process
Regulates: regulates L-arginine biosynthetic process
